Organism: Homo sapiens
Source: miEAA, GO Annotations indirect mature

microRNAs (434):
hsa-miR-148a-3p, hsa-miR-6740-3p, hsa-miR-1260b, hsa-miR-362-3p, hsa-miR-422a, hsa-miR-1184, hsa-miR-4726-3p, hsa-miR-1236-5p, hsa-miR-181b-5p, hsa-miR-6738-5p, hsa-miR-519d-3p, hsa-miR-4476, hsa-miR-3182, hsa-miR-8485, hsa-miR-4279, hsa-miR-516b-3p, hsa-miR-6081, hsa-miR-15a-5p, hsa-miR-3937, hsa-miR-6737-5p, hsa-miR-3663-3p, hsa-miR-186-5p, hsa-miR-616-5p, hsa-miR-548ay-3p, hsa-miR-4779,
hsa-miR-873-5p, hsa-miR-101-3p, hsa-miR-4330, hsa-miR-6510-5p, hsa-miR-496, hsa-miR-5681a, hsa-miR-5699-3p, hsa-miR-6751-3p, hsa-miR-421, hsa-miR-526b-3p, hsa-miR-31-3p, hsa-miR-519c-3p, hsa-miR-133b, hsa-miR-7850-5p, hsa-miR-6873-3p, hsa-miR-4673, hsa-miR-548bb-5p, hsa-miR-4262, hsa-miR-34a-5p, hsa-miR-3614-3p, hsa-miR-335-5p, hsa-miR-4663, hsa-miR-4659a-3p, hsa-miR-6882-3p, hsa-miR-1915-3p,
hsa-miR-324-5p, hsa-miR-378e, hsa-miR-342-5p, hsa-miR-888-5p, hsa-miR-3200-3p, hsa-miR-378d, hsa-miR-6782-5p, hsa-miR-6764-5p, hsa-miR-608, hsa-miR-6750-5p, hsa-miR-520g-3p, hsa-miR-152-3p, hsa-miR-8059, hsa-miR-365a-5p, hsa-miR-3139, hsa-miR-6499-3p, hsa-miR-6881-5p, hsa-miR-6733-5p, hsa-miR-15b-5p, hsa-miR-876-5p, hsa-miR-4437, hsa-miR-4756-5p, hsa-miR-7110-3p, hsa-miR-6812-5p, hsa-miR-5197-3p,
hsa-miR-6133, hsa-miR-651-3p, hsa-miR-296-5p, hsa-miR-107, hsa-miR-6818-5p, hsa-miR-3934-5p, hsa-miR-6794-3p, hsa-miR-6817-3p, hsa-miR-148b-3p, hsa-miR-1224-3p, hsa-miR-4769-3p, hsa-miR-133a-3p, hsa-miR-6129, hsa-miR-548am-5p, hsa-miR-16-5p, hsa-miR-4533, hsa-miR-548bb-3p, hsa-miR-3124-5p, hsa-miR-521, hsa-miR-4303, hsa-miR-30b-5p, hsa-miR-7157-5p, hsa-miR-7160-5p, hsa-miR-6893-3p, hsa-miR-877-3p,
hsa-miR-6730-5p, hsa-miR-4758-3p, hsa-miR-509-3-5p, hsa-miR-4645-5p, hsa-miR-19b-3p, hsa-miR-34c-5p, hsa-miR-4510, hsa-miR-548au-5p, hsa-miR-449a, hsa-miR-6773-5p, hsa-miR-130b-3p, hsa-miR-1199-5p, hsa-miR-550b-3p, hsa-miR-708-5p, hsa-miR-4668-3p, hsa-miR-10b-5p, hsa-miR-3679-5p, hsa-miR-320a-3p, hsa-miR-1290, hsa-miR-6731-5p, hsa-miR-6746-5p, hsa-miR-6785-5p, hsa-miR-4421, hsa-miR-6817-5p, hsa-miR-106a-5p,
hsa-miR-1-3p, hsa-miR-630, hsa-miR-6891-5p, hsa-miR-16-1-3p, hsa-miR-548ab, hsa-miR-548at-3p, hsa-miR-15b-3p, hsa-miR-34c-3p, hsa-miR-548ac, hsa-miR-500b-3p, hsa-miR-125b-5p, hsa-miR-6733-3p, hsa-miR-6873-5p, hsa-miR-6876-5p, hsa-miR-5699-5p, hsa-miR-6747-3p, hsa-miR-106b-5p, hsa-miR-4639-3p, hsa-miR-4793-5p, hsa-miR-378a-5p, hsa-miR-4664-5p, hsa-miR-4789-3p, hsa-let-7b-5p, hsa-miR-6797-5p, hsa-miR-548h-3p,
hsa-miR-4662a-3p, hsa-miR-6515-5p, hsa-miR-3199, hsa-miR-6793-5p, hsa-miR-6077, hsa-miR-1252-5p, hsa-miR-129-5p, hsa-miR-19a-3p, hsa-miR-6778-3p, hsa-miR-765, hsa-miR-5590-5p, hsa-miR-122-5p, hsa-miR-6765-3p, hsa-miR-7847-3p, hsa-miR-6128, hsa-miR-548w, hsa-miR-195-5p, hsa-miR-130a-3p, hsa-miR-1321, hsa-miR-548q, hsa-miR-6845-3p, hsa-miR-6739-5p, hsa-miR-665, hsa-miR-561-5p, hsa-miR-3912-5p,
hsa-miR-548ah-5p, hsa-miR-5580-5p, hsa-miR-4728-5p, hsa-miR-192-3p, hsa-miR-6847-5p, hsa-miR-4802-3p, hsa-miR-552-3p, hsa-miR-548o-3p, hsa-miR-6727-3p, hsa-miR-3173-3p, hsa-miR-6783-5p, hsa-miR-1200, hsa-miR-449b-5p, hsa-miR-4471, hsa-miR-570-3p, hsa-miR-342-3p, hsa-miR-6759-5p, hsa-miR-7152-5p, hsa-miR-126-5p, hsa-miR-3189-5p, hsa-miR-7978, hsa-miR-3666, hsa-miR-30e-5p, hsa-miR-548ay-5p, hsa-miR-28-5p,
hsa-miR-610, hsa-miR-6822-5p, hsa-miR-2278, hsa-miR-652-3p, hsa-miR-5571-5p, hsa-miR-378i, hsa-miR-194-3p, hsa-miR-3665, hsa-miR-323a-5p, hsa-miR-6824-5p, hsa-miR-548d-5p, hsa-miR-149-5p, hsa-miR-320b, hsa-miR-10a-5p, hsa-miR-6745, hsa-miR-549a-3p, hsa-miR-3613-3p, hsa-miR-329-3p, hsa-miR-4778-3p, hsa-miR-197-3p, hsa-miR-455-3p, hsa-miR-4299, hsa-miR-378a-3p, hsa-miR-615-3p, hsa-miR-4456,
hsa-miR-493-5p, hsa-miR-498-5p, hsa-miR-365b-5p, hsa-miR-6835-5p, hsa-miR-4310, hsa-miR-4739, hsa-miR-6748-5p, hsa-miR-4519, hsa-miR-603, hsa-miR-4765, hsa-miR-7851-3p, hsa-miR-6883-5p, hsa-miR-6748-3p, hsa-miR-548d-3p, hsa-miR-3617-3p, hsa-miR-3680-5p, hsa-miR-4712-3p, hsa-miR-875-3p, hsa-miR-1304-3p, hsa-miR-8057, hsa-miR-181d-5p, hsa-miR-4722-3p, hsa-miR-383-3p, hsa-miR-548as-5p, hsa-miR-559,
hsa-miR-8065, hsa-miR-6893-5p, hsa-miR-4324, hsa-miR-7-5p, hsa-miR-676-3p, hsa-miR-3941, hsa-miR-548e-5p, hsa-miR-575, hsa-miR-520h, hsa-miR-20a-5p, hsa-miR-4697-3p, hsa-miR-125a-5p, hsa-miR-4257, hsa-miR-532-3p, hsa-miR-6867-5p, hsa-miR-876-3p, hsa-miR-3938, hsa-miR-519b-3p, hsa-miR-4690-5p, hsa-miR-223-3p, hsa-miR-1260a, hsa-miR-17-5p, hsa-miR-370-3p, hsa-miR-6724-5p, hsa-miR-9-5p,
hsa-miR-760, hsa-miR-6068, hsa-miR-193b-3p, hsa-miR-518c-5p, hsa-miR-6830-5p, hsa-miR-30d-5p, hsa-miR-378b, hsa-miR-548y, hsa-miR-181a-2-3p, hsa-miR-3659, hsa-miR-766-5p, hsa-miR-3153, hsa-miR-301b-3p, hsa-miR-4692, hsa-miR-548o-5p, hsa-miR-4731-5p, hsa-miR-4795-3p, hsa-miR-6852-5p, hsa-miR-509-5p, hsa-miR-331-3p, hsa-miR-6789-5p, hsa-miR-548n, hsa-miR-3065-3p, hsa-miR-6127, hsa-miR-6165,
hsa-miR-301a-3p, hsa-miR-147a, hsa-miR-548v, hsa-miR-378f, hsa-miR-4514, hsa-miR-18a-3p, hsa-miR-218-5p, hsa-miR-6822-3p, hsa-miR-8064, hsa-miR-6840-3p, hsa-miR-1278, hsa-miR-1185-5p, hsa-miR-424-5p, hsa-miR-4698, hsa-miR-4651, hsa-miR-181c-5p, hsa-miR-141-5p, hsa-miR-504-5p, hsa-miR-548ak, hsa-miR-2355-3p, hsa-miR-1299, hsa-miR-548h-5p, hsa-miR-6509-3p, hsa-miR-1825, hsa-miR-548ar-5p,
hsa-miR-124-3p, hsa-miR-4742-3p, hsa-miR-500a-3p, hsa-miR-544b, hsa-miR-1323, hsa-miR-519a-3p, hsa-miR-593-5p, hsa-miR-26a-5p, hsa-miR-4714-3p, hsa-miR-30c-5p, hsa-miR-6890-5p, hsa-miR-1307-3p, hsa-miR-3646, hsa-miR-1182, hsa-miR-6880-5p, hsa-miR-1183, hsa-miR-223-5p, hsa-miR-1226-3p, hsa-miR-3662, hsa-miR-26b-5p, hsa-miR-299-3p, hsa-miR-497-5p, hsa-miR-5194, hsa-miR-1249-5p, hsa-miR-548ad-5p,
hsa-miR-4768-3p, hsa-miR-103a-3p, hsa-miR-5010-3p, hsa-miR-193a-5p, hsa-miR-3907, hsa-miR-548b-5p, hsa-miR-6750-3p, hsa-miR-199a-3p, hsa-miR-4668-5p, hsa-miR-548c-5p, hsa-miR-93-5p, hsa-miR-1276, hsa-miR-32-3p, hsa-miR-4278, hsa-miR-5587-5p, hsa-miR-4418, hsa-miR-17-3p, hsa-miR-6760-3p, hsa-miR-548ap-5p, hsa-miR-454-3p, hsa-miR-1256, hsa-miR-3924, hsa-miR-1225-3p, hsa-miR-140-3p, hsa-miR-4775,
hsa-miR-33a-5p, hsa-miR-941, hsa-miR-6838-5p, hsa-miR-526b-5p, hsa-miR-4638-3p, hsa-miR-548j-5p, hsa-miR-4487, hsa-miR-3202, hsa-miR-7162-5p, hsa-miR-574-5p, hsa-miR-378c, hsa-miR-1246, hsa-miR-548i, hsa-miR-3148, hsa-miR-516a-3p, hsa-miR-1233-3p, hsa-miR-3928-3p, hsa-miR-4659b-3p, hsa-miR-548ae-5p, hsa-miR-548z, hsa-miR-940, hsa-miR-373-5p, hsa-miR-6847-3p, hsa-miR-1914-3p, hsa-miR-6804-3p,
hsa-miR-7977, hsa-miR-186-3p, hsa-miR-2909, hsa-miR-4797-5p, hsa-miR-4449, hsa-miR-20b-5p, hsa-miR-6819-5p, hsa-miR-6808-5p, hsa-miR-378h, hsa-miR-339-5p, hsa-miR-8085, hsa-miR-30a-5p, hsa-miR-8077, hsa-miR-1976, hsa-miR-3609, hsa-miR-324-3p, hsa-miR-6747-5p, hsa-miR-181a-5p, hsa-miR-377-3p, hsa-miR-4676-5p, hsa-miR-8052, hsa-miR-6130, hsa-miR-18a-5p, hsa-miR-423-5p, hsa-miR-371b-5p,
hsa-miR-3167, hsa-miR-149-3p, hsa-miR-30c-1-3p, hsa-miR-4295, hsa-miR-548aq-5p, hsa-miR-363-5p, hsa-miR-548a-5p, hsa-miR-493-3p, hsa-miR-432-5p

microRNA set: viral release from host cell (GO:0019076)
